Organism: Mus musculus
Source: Gene Ontology annotations
Aspect: biological process
Evidence codes: IEA electronic annotation; ISO sequence orthology; TAS traceable author statement

Genes annotated directly (8):
- Amd1 (S-adenosylmethionine decarboxylase 1): involved in, ISO
- Amd2 (S-adenosylmethionine decarboxylase 2): involved in, ISO
- Azin1 (antizyme inhibitor 1): acts upstream of or within, TAS PMID:10698696
- Oaz1 (ornithine decarboxylase antizyme 1): acts upstream of or within, TAS PMID:9210404 | involved in, IEA
- Oaz2 (ornithine decarboxylase antizyme 2): acts upstream of or within, TAS PMID:9782076 | involved in, IEA
- Oaz3 (ornithine decarboxylase antizyme 3): acts upstream of or within, TAS PMID:10781085
- Odc1 (ornithine decarboxylase, structural 1): involved in, ISO; IEA
- Sat1 (spermidine/spermine N1-acetyl transferase 1): involved in, ISO; IEA

Genes annotated directly: involved in, IEA (4):
- Sat2 (spermidine/spermine N1-acetyl transferase 2)
- Sms (spermine synthase)
- Satl1 (spermidine/spermine N1-acetyl transferase-like 1)
- Srm (spermidine synthase)

Further genes annotated to more specific terms (9):
Ldc1 Aoc1 Paox Dhps Aoc1l3 Azin2 Smox Aoc1l1 Aoc1l2

GO term: polyamine metabolic process
The chemical reactions and pathways involving polyamines, any organic compound containing two or more amino groups.
Identifier: GO:0006595
Synonyms: polyamine metabolism
Parent terms: is a biogenic amine metabolic process
Child terms with annotated genes: polyamine biosynthetic process (10); polyamine catabolic process (4); spermine metabolic process (9); spermidine metabolic process (7); putrescine metabolic process (9); nor-spermidine metabolic process (1)
